# GO0007626 locomotory behavior

Organism: Homo sapiens
Source: miEAA, miRWalk GO mature

microRNAs (75):
- hsa-let-7a-5p
- hsa-let-7b-5p
- hsa-let-7d
- hsa-let-7d-5p
- hsa-let-7f-5p
- hsa-miR-101-3p
- hsa-miR-103a-3p
- hsa-mir-106a
- hsa-miR-106a-5p
- hsa-mir-106b
- hsa-miR-106b-5p
- hsa-miR-107
- hsa-miR-10b-5p
- hsa-miR-122-5p
- hsa-miR-1229-3p
- hsa-miR-124-3p
- hsa-miR-1260b
- hsa-miR-130a-3p
- hsa-miR-141-3p
- hsa-miR-144-3p
- hsa-miR-148b-3p
- hsa-miR-155-5p
- hsa-miR-15a-5p
- hsa-miR-16-5p
- hsa-miR-17-5p
- hsa-miR-181b-5p
- hsa-miR-18a-5p
- hsa-miR-193b-3p
- hsa-miR-196a-5p
- hsa-miR-197-3p
- hsa-miR-19a-3p
- hsa-miR-19b-3p
- hsa-miR-20a-5p
- hsa-miR-21-5p
- hsa-miR-214-3p
- hsa-miR-216a-5p
- hsa-miR-217-5p
- hsa-miR-22-3p
- hsa-miR-221-3p
- hsa-miR-222-3p
- hsa-miR-23a-3p
- hsa-miR-23b-3p
- hsa-miR-26a-5p
- hsa-miR-26b-5p
- hsa-miR-29a-3p
- hsa-miR-29b-3p
- hsa-miR-30a-5p
- hsa-miR-320a-3p
- hsa-miR-324-5p
- hsa-miR-328-3p
- hsa-miR-335-5p
- hsa-miR-338-3p
- hsa-miR-342-3p
- hsa-miR-346
- hsa-miR-34a-5p
- hsa-miR-3620-3p
- hsa-miR-377-3p
- hsa-miR-378a-3p
- hsa-miR-421
- hsa-miR-423-3p
- hsa-miR-484
- hsa-miR-494-3p
- hsa-miR-500a-5p
- hsa-miR-519a-3p
- hsa-miR-519c-3p
- hsa-miR-519d-3p
- hsa-miR-520c-3p
- hsa-miR-532-3p
- hsa-miR-615-3p
- hsa-miR-7-5p
- hsa-miR-9-5p
- hsa-miR-92a-3p
- hsa-miR-93-3p
- hsa-miR-93-5p
- hsa-miR-98-5p
